non-syndromic X-linked intellectual disability ARX-related
Homo sapiens, Rat Genome Database disease ontology annotations

A non-syndromic X-linked intellectual disability characterized by moderate to profound intellectual disability with variable additional features that has material basis in hemizygous mutation in ARX on chromosome Xp21.3.

Identifier: DOID:0112021
Synonyms: ARX-related intellectual disability; INTELLECTUAL DISABILITY, X-LINKED, WITH OR WITHOUT SEIZURES, ARX-RELATED; MRX29; MRX32; MRX33; MRX38
Parent terms: is a non-syndromic X-linked intellectual disability; is a X-linked recessive disease
Evidence codes: EXP inferred from experiment; IAGP association of genotype and phenotype

Genes annotated directly (1):
- ARX (aristaless related homeobox): EXP from CTD; IAGP from ClinVar; IAGP from OMIM; 7 more
